Organism: Homo sapiens
Source: ChEA3 tissue library, colon
Content: genes co-expressed with the factor in samples of this tissue

Co-expressed genes (300):
SPN, SHISAL2A, SCIMP, NQO2, VENTX, IL1RAP, RP11-291L22.9, CTD-3088G3.8, SLC25A45, BEST1, PPP2R2B, CYP2G1P, AC005154.7, NARF, RUNDC3A, LASP1NB, TNFSF14, XX-CR54.1, SRGAP3, FRRS1L, FCAR, TMEM191C, PNPLA1, TMEM106A, FAM153B,
PKD2L2, ZNF200, GPR65, FAM53C, SCN1A, RPL23AP87, SLC24A4, KIAA2012, ZNF154, MR1, C2orf92, LLNLF-187D8.1, ARID3A, METTL21EP, RP11-52B19.10, RP11-15B24.5, TASL, CA14, LINC00680, GFI1B, CARD14, CELP, ST3GAL2, SLC39A12, INSL6,
TPTE2P2, CHFR, KLRG1, FAM153A, MX2, SLX4, SCG3, SEPTIN14P19, ARHGAP15, NOS2P3, CCDC200, RP11-244E17.1, ABCB9, AAMDC, TPTEP1, PEX5L, CCDC157, POLR1HASP, RP1-274L7.4, ERICH3, ZNF785, RILPL2, KCNJ15, VNN3P, GTF2IP12,
SLC25A44, ACSBG1, SIGLEC8, KHDRBS2, XKR4, LILRA4, TESPA1, P2RX7, LRRC77P, RP11-454P7.3, GOLGA2P11, CCR4, MEFV, AP1M1, RP11-327P2.7, GTF2IP20, AMZ1, ADCY10P1, AC093642.5, CSF2RA, GTF2IP13, RPL3L, NLRP12, GPR37L1, TTC6,
SLC26A9, RAB44, PIK3R6, SYT16, ZNF529, ZNF345, IL12RB1, SLC4A8, CNR2, SLC29A4, TSPAN10, SIGLEC10, HEATR4, SPNS1, CELA1, CCDC32, SLC26A8, RP11-705C15.2, ARL11, SEZ6L, AC025335.1, HINFP, ABCB4, DDX25, ORAI2,
CLEC7A, SERTAD4BP, SVOP, PLCXD1, SLCO4C1, C5AR2, MAK, CA5B, CATIP, SCAND2P, RP3-449O17.1, ELMO1, GOLGA8R, SALL4, IKZF3, BNIPL, RP11-480I12.9, C12orf76, ZC3H10, GXYLT1P4, PKD1L3, CHST12, MPIG6B, RPGRIP1, PATL2,
MYO1H, INKA2, TRGV8, HLA-DQA1, CDKL5, CCDC144NL, RFX2, SMIM35, C2orf81, RP11-252A24.2, GOLGA7B, TCTN2, ZNF430, CCDC180, PPM1K, RP11-381O7.3, TNFRSF9, SSPOP, DNAJB13, LILRA2, IL17RA, BANP, SIRPB2, SSUH2, RP11-10O17.1,
SLC47A1, FBXO24, RHD, PLIN5, CTD-2311M21.2, RP11-848P1.9, TMEM154, DRC3, B3GAT1, TSGA13, DNAAF1, SLC1A2, RP11-586D19.1, TPH2, BEAN1, RP11-465B22.3, SLC12A3, PGBD5, RP11-153M7.3, C3orf62, BEND2, BCORP1, CFLAR, CATSPERG, ANKRD20A3P,
ADRA1A, FOXL2NB, CFAP92, WHAMMP3, IL21R, ANKRD30BP2, STAC2, CLK3, KLRD1, RASA4B, CDH23, TTC16, ITK, ANKRD20A17P, RP11-44F14.1, SFTPB, DPPA2P4, ZNF385C, CPHL1P, DRAXIN, NXPE3, LAT, SLC43A2, GHRL, CD33,
CDH9, TMC3, PGA4, ZNF383, SIGLEC16, NCR1, FER1L5, C4orf36, DISC1, RP11-551L14.4, RP1-283E3.4, RHEX, OAZ2, ADGRE2, CYP17A1, ZNF813, BX004987.1, RP11-249L12.1, METTL6, IDO2, CREB5, SPECC1L-ADORA2A, S100Z, FAM153CP, CD101,
SCART1, TMEM116, GRM7, TOGARAM2, SLITRK5, TMEM91, SNX20, AC156455.2, LY9, GNB5, USP49, ICOSLG, RNASE2, FAM186A, UBE2Q2P1, PYHIN1, NANOG, RP11-515E23.1, RP5-1063M23.3, ZDHHC15, RSKR, NIBAN3, RP11-58E21.1, PDLIM2, TPTE2P6,
OR6F1, ZNF788P, SLC22A25, PRMT2IP, PHF12, ZNF101, KCNE1, TCEANC2, CC2D2B, HOPX, SLC12A6, PLEKHD1, MKNK1, GTF2IP7, REL, ALG14, SKINT1L, POTEI, CTD-3105H18.18, SNX22, SNX31, FRMPD3, NELL1, KYNU, KRT72

Transcription factor: ARID3B (AT-rich interaction domain 3B)
